negative regulation of excitatory synapse assembly
Rattus norvegicus, Gene Ontology annotations

Any process that stops, prevents or reduces the frequency, rate or extent of excitatory synapse assembly.

Identifier: GO:1904890
Synonyms: down regulation of excitatory synapse assembly; down regulation of excitatory synapse formation; down-regulation of excitatory synapse assembly; down-regulation of excitatory synapse formation; downregulation of excitatory synapse assembly; downregulation of excitatory synapse formation
Parent terms: is a negative regulation of synapse assembly; is a regulation of excitatory synapse assembly
Regulates: negatively regulates excitatory synapse assembly
Aspect: biological process
Evidence codes: IBA biological aspect of ancestor; IDA direct assay; ISO sequence orthology; ISS sequence or structural similarity

Genes annotated directly (2):
- Ptpn13 (protein tyrosine phosphatase, non-receptor type 13): involved in, IDA PMID:23769722; IBA
- Clstn3 (calsyntenin 3): involved in, ISS; ISO
